Phenotype: ovarian follicular cyst
Species: Mus musculus
Database: Mouse Genome Informatics, Mammalian Phenotype annotations of single-gene genotypes
Description: presence of one or more fluid-filled membranous sacs arising when ovarian follicles fail to rupture during ovulation
Identifier: MP:0009444
Synonyms: cystic ovarian follicle; cystic ovarian follicles; ovarian follicular cysts
Parent terms: is a abnormal ovarian follicle morphology; is a ovary cyst

Genes whose perturbation gives this phenotype (7):
- Adrm1 (adhesion regulating molecule 1 26S proteasome ubiquitin receptor): Adrm1<Gt(OST128063)Lex>/Adrm1<Gt(OST128063)Lex> PMID:21048919
- Esr1 (estrogen receptor 1 (alpha)): Esr1<tm1Ksk>/Esr1<tm1Ksk> PMID:8248223; Esr1<tm1Ksk>/Esr1<tm1Ksk> PMID:10342864; Esr1<tm1Geog>/Esr1<tm1Geog> PMID:18339713; 2 more
- Six6 (sine oculis-related homeobox 6): Six6<tm1Rsd>/Six6<tm1Rsd> PMID:21228153
- Tbpl2 (TATA box binding protein like 2): Tbpl2<tm1.1Lzt>/Tbpl2<tm1.1Lzt> PMID:19759265
- Cdh5 (cadherin 5): Cdh5<tm1.1Ics>/Cdh5<tm1.1Ics> PMID:24858856
- Hsf2 (heat shock factor 2): Hsf2<tm1Mmr>/Hsf2<tm1Mmr> PMID:12032072
- Cyp19a1 (cytochrome P450, family 19, subfamily a, polypeptide 1): Cyp19a1<tm1Esi>/Cyp19a1<tm1Esi> PMID:10875266
